# Carcinoid Tumor

Organism: Homo sapiens
Source: Enrichr library DisGeNET
Set type: genes associated with a disease
Resource: https://www.disgenet.org

Genes (212):
ABCB1, ABCC1, AKT1, APC, APLP1, APLP2, APP, AQP4, ASCL1, ATOH1, BAAT, BCL2, BCL2L11, BCOR, BRAF, BRCA2, CA2, CALCA, CARTPT, CASP8, CCKBR, CCN2, CCNE1, CD44, CD99,
CDHR1, CDK2AP2, CDK6, CDKN1A, CDKN1B, CDKN2A, CDKN2D, CEACAM1, CFTR, CHGA, CHL1, CHRNA7, CIB1, CLDN1, CLDN2, CLDN3, CLDN4, CLU, CPE, CTNNB1, CTNNBL1, CXCR4, DAD1, DES, DIO3,
DSG3, EGF, EGFR, ELK3, EPHB1, ERBB2, ERBB4, ETS1, FGF2, FGF3, FHIT, FOS, FOSB, FZD7, GAST, GCG, GHRH, GIP, GLI1, GNA12, GNAS, GOT1, GPRC5A, GRN, GRP,
HLA-A, HOXC6, HSP90AA1, HTR2B, IGF1, IGF2BP3, IL12A, INTS2, IPMK, JUN, JUNB, JUND, KIF16B, KIT, KRT19, LAMTOR2, LMLN, LUM, MAGED2, MAP2, MAP2K1, MAP2K7, MAPK3, MARCKSL1, MEN1,
MIR10A, MIR122, MIR127, MIR136, MIR146A, MIR154, MIR155, MIR193A, MIR222, MIR224, MIR302D, MIR30A, MIR34B, MIR34C, MIR369, MIR370, MIR409, MIR410, MIR431, MIR432, MIR487B, MIR494, MIR497, MIR511, MIR885,
MIR938, MKI67, MLH1, MMP2, MSH2, MSMB, MST1, MTA1, MYC, NEUROD1, NF1, NGF, NKX2-1, NLRP1, NMB, NME1, NOC2L, NOTCH1, NTS, NTSR1, OR51E1, OTP, PAK3, PAX5, PCNA,
PDCD4, PDGFA, PDGFRA, PDGFRB, PIK3CA, PIK3CB, PIK3CD, PIK3CG, PIK3IP1, PITX1, PLAU, POMC, POU4F1, PRKD2, PRL, PTEN, PTHLH, PTPRN, PYY, RAF1, RASSF1, RET, RNASE3, RPP14, S100A9,
SCLC1, SCT, SCTR, SDCBP, SDHD, SF3B6, SIM2, SLC18A1, SLC6A2, SLCO4A1, SLCO5A1, SLCO6A1, SMAD4, SMS, SOX2, SST, SSTR1, SSTR2, STC1, SUB1, SYP, TAC1, TBC1D9, TERT, TGFA,
TGFB1, THBS1, TIMP3, TMPRSS13, TNC, TP53, TTF1, TTR, UCHL1, VEGFA, WLS, WT1
